Gene list: hsa-miR-4496
Species: Homo sapiens
Database: Harmonizome dataset TargetScan Predicted Conserved microRNA Targets
Link: http://www.targetscan.org/cgi-bin/targetscan/vert_70/targetscan.cgi?mirg=hsa-miR-4496
Set type: microRNA
Association: target gene-microRNA associations predicted using conserved miRNA seed sequences
Measurement: association by computational motif search

Genes (557):
SYT9, WAC, TBC1D12, FXYD6, ACKR3, CDH8, FAR2, PPARGC1B, RIPOR3, DRAM1, MAFB, TCF7L2, MMD2, UCK2, RGS16, MSI1, SEMA3A, QPRT, MCC, ENOX1, ADAMTS6, ZNF148, SORCS1, CTNNB1, CHMP2B,
VOPP1, SH3BP4, SYTL4, FSTL4, PAM, PTPN14, SMAD2, KHDC4, PURA, HMGA1, MCAM, USP37, SMG6, ESRP1, CDKN1B, MMP16, PAIP1, SEZ6, FKBP7, BBC3, ERGIC1, GATAD2B, ADGRF4, EMP2, ZNF704,
SLC8A2, CHD4, DLG2, KLHL24, STK25, AGPAT5, ZNF641, LARP4B, OCRL, KIN, DIP2B, SART3, UNC5C, SYT1, TUB, ZNF781, SHROOM2, ZFHX3, ARHGEF11, KCNA7, GMFB, KLHDC10, GRIK2, SH3PXD2B, VAMP3,
ERLIN2, DCAF12, UBN2, RANBP9, PLPPR5, PBRM1, CAPSL, NIP7, PFKM, LEMD2, DNALI1, PLP1, RAP1B, FABP2, SPPL3, TRPC5, GFRA1, KIAA1671, ABAT, RER1, NCEH1, HLF, GLI1, ADNP2, SLC4A4,
SNX1, TFAM, H3-3B, CLMN, ABCG2, DLX3, TOX2, INO80D, PFN2, ARPC5, DCAF10, CNOT6L, AAR2, ZNF292, RBM18, KIAA0232, GOSR1, NABP1, UBFD1, ZSCAN30, COA3, HIF1AN, PALM2AKAP2, SSR3, DGAT2L6,
ACAN, SSX2IP, RSKR, GDAP2, TMEM250, SCRN1, CMTM4, SHC4, GTF2H1, HOXB3, SEC22A, FRMD4A, RAVER2, ANKRD17, TAL1, NUDCD1, FAM76B, FBXO45, PCDHAC1, PCDHAC2, SFN, KRT34, SLC7A1, PPARA, PCDHA5,
PCDHA4, PCDHA7, PCDHA13, PCDHA12, PCDHA11, PCDHA6, PCDHA1, PCDHA2, PCDHA3, PCDHA8, NCOA1, PCDHA9, PCDHA10, YEATS2, GJB5, DDN, CDH22, NPAS4, IGF2BP2, PPP1R21, SAP30L, IGSF1, USP49, SIK1, ANGEL1,
SYT13, DEDD2, FBXL20, WSCD2, RNF4, TGFA, ATP8B2, MESD, AOX1, RTKN2, TRIM67, ZFAND3, NEBL, CDK17, TXNDC5, CXCL12, RTN4IP1, KLF12, MNT, TJP2, SLC60A1, TMEM123, NREP, TMEM108, FOXF1,
TMBIM1, EFNB2, SUFU, MCFD2, KCNQ3, SRSF3, SLITRK3, ST3GAL4, PRR3, SPRY3, HSD17B11, CISD3, CLINT1, C3orf70, SETD1A, TMEM221, SHISA6, ZMYM6, AQP1, TP53RK, ERP44, MYRIP, PNMA3, HNRNPA3, KMT2D,
RABEP1, SRSF2, FBXO11, CHD2, SUN1, FOSL1, RIPOR1, STRBP, MYBL1, ATP2B3, SECISBP2L, LRTM2, NFIB, RPRD1A, LRRC8C, GRPEL1, KCNH7, KLHL21, TMEM268, BMPR2, DKK2, ADK, ZBTB38, UBE2R2, N4BP2L1,
UBE2H, GSDMA, ASTN1, KCNT2, AMOTL2, LGI2, ABL1, PLEKHA3, SCRT2, MCM4, PTBP3, IL18R1, DPP10, PIK3R3, NECTIN2, MSRB3, SEC16A, PHF8, KIAA1549, MAST3, LEPROTL1, LRCH1, GAPVD1, REPS2, PTPRT,
PPAN, UHMK1, PABIR1, PLXNA1, PHF13, TMEM154, PRUNE2, ASH1L, ANKRD33B, TCF19, AGPAT3, SCN4B, MAP4, ST13, NFYB, TIMCC, TMEM184C, FAT4, RBM12, WBP11, GPM6B, RASGRF1, AMPD2, SRSF6, MYT1,
ZNF652, KCNA3, CSNK1E, PHF21A, ERCC6L2, TMED5, AP3S2, LRRTM2, EXO5, NWD2, WWC1, NFIA, URM1, TPRG1, ARPIN-AP3S2, VTCN1, TADA1, HTR7, BMP7, MAMLD1, GTPBP10, NRIP1, MGA, GPAT4, TNPO3,
SOX8, SERINC5, MAP3K9, FIGNL2, ZHX3, MAGIX, ASL, PRKD3, CACNA1A, CELF5, CHD5, UBTF, INSR, NTN1, NHSL1, CLCN5, DMRTA2, SPRED1, NDST1, LINGO1, NUDT13, MARCHF1, PLPPR4, UBAC1, MFAP3L,
STXBP5, FADS3, NKX2-3, CYP7A1, KIF21A, MED13, CDK5R1, DSEL, MINAR1, PERP, SLC38A1, CLIC4, POU2F1, ESPN, CLSPN, PCDH18, SLC35F1, FAM43A, ETV6, SESTD1, ZMYM3, USP33, AP3M1, C2orf68, CNNM1,
PRICKLE2, CELF6, TTC28, CELF1, SPIN4, CAMTA2, SYT11, NFATC3, RCOR3, CHIC1, CTDSPL, DGKG, RAB43, VGLL4, BAZ2B, NDRG1, ISY1-RAB43, HAPSTR1, ZEB2, MCMBP, PEG10, STMN4, LHFPL4, TBC1D15, ADGRL1,
SS18L1, FAM53A, FOXO3, MTA2, FLI1, ZBTB47, CDC73, PAQR7, NLGN4X, ATXN7L3, WDR72, DLG3, ATP6V1C1, ZNF655, NETO1, EIF1AX, SEC14L5, CREB3L2, HIPK2, TSHZ2, SARM1, ATP9A, UNC119B, DBN1, DENND1A,
FAM219A, FZD4, ADARB2, ATP7A, CA13, RNF185, CLASP2, STIMATE, RAP2B, PAPPA, CHM, PPAT, XPNPEP3, EIF4E, SEC23IP, JMY, EML4, HDAC4, FAM241A, MXD1, RAB3GAP2, SP1, USP9X, RNF43, FTO,
BBX, CSNK1G1, CD93, JADE2, SUSD5, MTDH, PURB, RIC8B, ATG7, TMEM151B, GOSR2, STX11, LHFPL2, HIC2, TXLNA, TSFM, PPM1E, CELF4, ZBTB34, MFRP, ADAMTS4, CYBRD1, PCGF3, MPRIP, AGFG1,
TSPAN2, EPHB2, XYLT1, USP24, TFAP2B, PTAFR, LUC7L3, FRS2, DDA1, PPP1R9A, LRP8, NAV3, CADM3, LDLRAD4, FAM120C, HS2ST1, C2orf69, BTG1, ZBTB4, ARK2C, DUSP16, FLT1, SSTR1, CYLD, BMF,
ANKH, RAPGEFL1, LRATD1, PDE4D, TNRC6B, SP3, ZNF518B, ANTXR1, RBMS3, PPP1R9B, KPNA6, MMAA, SRSF1, VSIR, OXSR1, ATXN7L3B, LYSMD3, BACH2, GATC, MON2, VPS53, RRP1B, MXD4, LPP, RNF41,
ZDHHC9, TANC2, HEMK1, RASSF8, MID2, BSN, CELF2, FZD5, AAK1, NFIX, NRK, LAMC1, SHB, LIN54, SSPN, MPP2, CREB1, CSRNP3, IGF2BP1, TYW5, PLEKHA8, ZCCHC24, CHTF8, BACH1, SMAD3,
NAV1, CREBZF, SMC1A, AP1S3, GALNT10, MLEC, LRRC8B
